Primary malignant neoplasm of ovary and other uterine adnexa
Homo sapiens, DisGeNET, all sources

UMLS: C1299247
Class: Neoplastic Process

Score 0.1 to 0.3 (6):
APC SERPINC1 CTNNB1 ESR1 CD82 FERMT3
